microRNA set: negative regulation of synaptic transmission, cholinergic (GO:0032223)
Species: Homo sapiens
Database: miEAA, GO Annotations indirect mature

microRNAs (2):
hsa-miR-124-5p, hsa-miR-212-3p
